microRNA set: NONHSAG014277
Species: Homo sapiens
Database: miEAA, NPInter precursor

microRNAs (2):
- hsa-mir-216b
- hsa-mir-30c-1
